Organism: Homo sapiens
Source: Enrichr library Jensen DISEASES
Set type: genes associated with a disease
Resource: http://diseases.jensenlab.org/

Genes (13):
- OTOL1 (otolin 1)
- MRRF (mitochondrial ribosome recycling factor)
- CBLN1 (cerebellin 1 precursor)
- FBXO2 (F-box protein 2)
- OC90 (otoconin 90)
- ZNF451 (zinc finger protein 451)
- I6L893
- CACNA1A (calcium voltage-gated channel subunit alpha1 A)
- SH2D1B (SH2 domain containing 1B)
- OTOP1 (otopetrin 1)
- SH3RF1 (SH3 domain containing ring finger 1)
- RGS5 (regulator of G protein signaling 5)
- OCM (oncomodulin)

Gene set: Benign paroxysmal positional nystagmus
